Gene set: G80858MF
Species: Homo sapiens
Database: Enrichr library GlyGen Glycosylated Proteins 2022
Set type: proteins carrying a glycan
Resource: https://www.glygen.org/

Genes (13):
- AFP (alpha fetoprotein)
- BACE1 (beta-secretase 1)
- CD40LG (CD40 ligand)
- CD59 (CD59 molecule (CD59 blood group))
- CELA3B (chymotrypsin like elastase 3B)
- F8 (coagulation factor VIII)
- IFNG (interferon gamma)
- PAEP (progestagen associated endometrial protein)
- PLG (plasminogen)
- PSAP (prosaposin)
- SIGLEC5 (sialic acid binding Ig like lectin 5)
- SIGLEC7 (sialic acid binding Ig like lectin 7)
- SIGLEC8 (sialic acid binding Ig like lectin 8)
